olfactory sensory organ
Drosophila melanogaster, FlyBase phenotype annotations (phenotypic class, or the anatomical structure affected)

Any sense organ that is capable of some detection of chemical stimulus that is part of sensory perception of smell.

Identifier: FBbt:00005158
Parent terms: is a chemosensory sensory organ; part of olfactory system
Child terms with annotated genes: dorsal organ (3); maxillary palp basiconic sensillum (5); trichoid sensillum of antennal segment 3 (12); large basiconic sensillum of antennal segment 3 (2); small basiconic sensillum of antennal segment 3 (2); coeloconic sensillum of antennal segment 3 (7); intermediate sensillum of antennal segment 3 (4)

Genes whose perturbation gives this phenotype (3):
- acj6 (abnormal chemosensory jump 6): acj6<6> (somatic clone) PMID:12553905
- Or35a (Odorant receptor 35a): Or35a<f02057> PMID:16162917
- vvl (ventral veins lacking): vvl<dfr-B129> (somatic clone) PMID:12553905

Further genes annotated to more specific terms (24):
Or83c, sbb, Or67d, shi, Osi23, lush, Amt, ham, mir-279, lz, amos, Orco, rn, dco, pdm3, Ir8a, ato, Klp64D, Klp68D, Snmp1, Dll, l(2)gd1, Kap3, N
